hindgut vascular element
Mus musculus, Alliance of Genome Resources curated wild-type expression

Identifier: EMAPA:16720
Parent terms: is a alimentary system vascular element; part of hindgut
Aspect: anatomical structure

Genes expressed here (1):
- Sgk1 (serum/glucocorticoid regulated kinase 1): (TS15, RNA in situ) PMID:14613977
